Organism: Homo sapiens
Source: Harmonizome dataset GeneRIF Biological Term Annotations
Set type: biological term
Association: gene-biological term associations from literature-supported statements describing functions of genes
Measurement: association by literature curation

Genes (12):
- FLVCR1 (FLVCR choline and heme transporter 1)
- MMP9 (matrix metallopeptidase 9)
- COL4A1 (collagen type IV alpha 1 chain)
- F3 (coagulation factor III, tissue factor)
- HBA1 (hemoglobin subunit alpha 1)
- APP (amyloid beta precursor protein)
- CPB2 (carboxypeptidase B2)
- PLAT (plasminogen activator, tissue type)
- CD163 (CD163 molecule)
- VHL (von Hippel-Lindau tumor suppressor)
- TTR (transthyretin)
- HMOX1 (heme oxygenase 1)

Gene set: hemorrhages
